# Phenyltoloxamine H1-Antihistamine Action

Organism: Rattus norvegicus
Source: PathWhiz, Enrichment Map gene sets
Note: members projected from human orthologs

Genes (7):
- Hrh1 (histamine receptor H 1)
- Plcb1 (phospholipase C beta 1)
- Itpr1 (inositol 1,4,5-trisphosphate receptor, type 1)
- Prkcb (protein kinase C, beta)
- Gnaq (G protein subunit alpha q)
- Nfkb1 (nuclear factor kappa B subunit 1)
- Gnb1 (G protein subunit beta 1)

Identifier: PW059850
